11606393-Table1
Homo sapiens, Harmonizome dataset GeneSigDB Published Gene Signatures

Study: PMID:11606393
Link: http://genesigdb.org/genesigdb/signaturedetail.jsp?signatureId=11606393-Table1
Set type: PubMedID
Association: gene-PubMedID associations by PubMedID of publication reporting gene signature
Measurement: association by data aggregation

Genes (10):
CDK10, CDKN2A, EGR1, ITGA7, ITGB4, LRP1, NME1, NME4, RAC2, RARG
